# abnormal dorsal interneuron 2 morphology

Organism: Mus musculus
Source: Mouse Genome Informatics, Mammalian Phenotype annotations of single-gene genotypes

any structural anomaly of the dorsal interneurons that are ascending, contralaterally projecting, relay interneurons, migrate to the intermediate spinal cord and ventral horn, and are characterized by expression of Olig3, Nlgn1, Brn3a, Foxd3, Lhx1, and Lhx5

Genes whose perturbation gives this phenotype (3):
- Ascl1 (achaete-scute family bHLH transcription factor 1): Ascl1<tm1And>/Ascl1<tm1And> PMID:15901662; Ascl1<tm1(Neurog2)Fgu>/Ascl1<+> PMID:15901662
- Neurog2 (neurogenin 2): Neurog2<tm3(Ascl1)Fgu>/Neurog2<tm3(Ascl1)Fgu> PMID:15901662
- Tlx3 (T cell leukemia, homeobox 3): Tlx3<tm1Sjk>/Tlx3<tm1Sjk> PMID:12023301

Identifier: MP:0021093
Synonyms: abnormal dI2 morphology
Parent terms: is a abnormal dorsal interneuron morphology
